Organism: Homo sapiens
Source: GenCC gene-disease validity submissions

Genes (1):
- MMUT (methylmalonyl-CoA mutase): supportive (autosomal recessive, Orphanet)

Disease: vitamin B12-unresponsive methylmalonic acidemia type mut-
Identifier: MONDO:0019267
